Spastic tetraparesis
Homo sapiens, DisGeNET, all sources

UMLS: C0575059
Class: Disease or Syndrome

Score 0.3 or more (3):
PCYT2, ITM2B, TRAPPC4

Score 0.1 to 0.3 (44):
ADAR, ABCD1, ATP6V1A, AUH, CYP27A1, EIF2S3, GM2A, GSS, KCNJ6, KCNQ2, MECP2, MOCS1, MT-ATP6, PAFAH1B1, PRPS1, PSAP, PSEN1, SDHA, SDHB, SDHD, SLC18A2, TBCE, SLC35A2, STAMBP, POLR3A,
ERLIN2, EXOSC8, NUP62, PSAT1, LIPT1, PRDM8, ALS2, PRUNE1, IFIH1, REEP1, FA2H, L2HGDH, COA8, MFSD2A, LYRM7, EARS2, WDR62, LIPT2, SDHAF1

Score below 0.1, mostly text-mined (3):
- PNP (purine nucleoside phosphorylase)
- AIMP2 (aminoacyl tRNA synthetase complex interacting multifunctional protein 2)
- DNER (delta/notch like EGF repeat containing)
